chemorepulsion involved in postnatal olfactory bulb interneuron migration
Homo sapiens, miEAA, miRPathDB GO Biological process mature

microRNAs (1):
- hsa-miR-218-5p
